Gene list: GOBP_MRNA_3_END_PROCESSING
Species: Mus musculus
Database: MSigDB 2026.2.Mm, GO biological process
Description: mRNA 3'-end processing
Exact source: GO:0031124

Members (52):
- Ahcyl1 (S-adenosylhomocysteine hydrolase-like 1)
- Angel1 (angel homolog 1)
- Angel2 (angel homolog 2)
- Ccnb1 (cyclin B1)
- Cdc73 (cell division cycle 73, Paf1/RNA polymerase II complex component)
- Cdk9 (cyclin dependent kinase 9)
- Clp1 (CLP1, cleavage and polyadenylation factor I subunit)
- Cpeb1 (cytoplasmic polyadenylation element binding protein 1)
- Cpsf1 (cleavage and polyadenylation specific factor 1)
- Cpsf2 (cleavage and polyadenylation specific factor 2)
- Cpsf3 (cleavage and polyadenylation specificity factor 3)
- Cpsf4 (cleavage and polyadenylation specific factor 4)
- Cpsf4l (cleavage and polyadenylation specific factor 4-like)
- Cpsf6 (cleavage and polyadenylation specific factor 6)
- Cpsf7 (cleavage and polyadenylation specific factor 7)
- Cstf1 (cleavage stimulation factor, 3' pre-RNA, subunit 1)
- Cstf2 (cleavage stimulation factor, 3' pre-RNA subunit 2)
- Cstf2t (cleavage stimulation factor, 3' pre-RNA subunit 2, tau)
- Cstf3 (cleavage stimulation factor, 3' pre-RNA, subunit 3)
- Dhx36 (DEAH-box helicase 36)
- Fip1l1 (factor interacting with PAPOLA and CPSF1)
- Gm14010 (predicted gene 14010)
- Leo1 (Leo1, Paf1/RNA polymerase II complex component)
- Lsm10 (U7 snRNP-specific Sm-like protein LSM10)
- Lsm11 (U7 snRNP-specific Sm-like protein LSM11)
- Marveld3 (MARVEL (membrane-associating) domain containing 3)
- Mblac1 (metallo-beta-lactamase domain containing 1)
- Mtpap (mitochondrial poly(A) polymerase)
- Ncbp1 (nuclear cap binding protein subunit 1)
- Ncbp2 (nuclear cap binding protein subunit 2)
- Nudt21 (nudix hydrolase 21)
- Pabpc2 (poly(A) binding protein, cytoplasmic 2)
- Pabpn1 (poly(A) binding protein, nuclear 1)
- Paf1 (Paf1, RNA polymerase II complex component)
- Papola (poly (A) polymerase alpha)
- Pcf11 (PCF11 cleavage and polyadenylation factor subunit)
- Rbfox2 (RNA binding protein, fox-1 homolog (C. elegans) 2)
- Rprd1a (regulation of nuclear pre-mRNA domain containing 1A)
- Rprd1b (regulation of nuclear pre-mRNA domain containing 1B)
- Rprd2 (regulation of nuclear pre-mRNA domain containing 2)
- Slbp (stem-loop binding protein)
- Ssu72 (Ssu72 RNA polymerase II CTD phosphatase homolog (yeast))
- Sympk (symplekin)
- Tent2 (terminal nucleotidyltransferase 2)
- Tent4b (terminal nucleotidyltransferase 4B)
- Tut1 (terminal uridylyl transferase 1, U6 snRNA-specific)
- Wdr33 (WD repeat domain 33)
- Ythdc1 (YTH domain containing 1)
- Zc3h3 (zinc finger CCCH type containing 3)
- Zcchc8 (zinc finger, CCHC domain containing 8)
- Zfp36l1 (zinc finger protein 36, C3H type-like 1)
- Zfp473 (zinc finger protein 473)
